Set: PE(22:5(7Z,10Z,13Z,16Z,19Z)/18:3(9Z,12Z,15Z))
Species: Homo sapiens
Database: Harmonizome dataset HMDB Metabolites of Enzymes
Link: http://www.hmdb.ca/metabolites/HMDB09656
Set type: metabolite
Association: protein-metabolite associations by manual literature curation
Measurement: association by literature curation

Genes (42):
- PLA2G5 (phospholipase A2 group V)
- ATP10D (ATPase phospholipid transporting 10D (putative))
- SELENOI (selenoprotein I)
- PEBP1 (phosphatidylethanolamine binding protein 1)
- PLA2G6 (phospholipase A2 group VI)
- ATP8B2 (ATPase phospholipid transporting 8B2)
- PLD1 (phospholipase D1)
- PISD (phosphatidylserine decarboxylase)
- PLA2G2F (phospholipase A2 group IIF)
- ATP10B (ATPase phospholipid transporting 10B (putative))
- PEBP4 (phosphatidylethanolamine binding protein 4)
- ATP11C (ATPase phospholipid transporting 11C (ATP11C blood group))
- PLA2G2E (phospholipase A2 group IIE)
- ATP8A1 (ATPase phospholipid transporting 8A1)
- ATP8B4 (ATPase phospholipid transporting 8B4 (putative))
- CEPT1 (choline/ethanolamine phosphotransferase 1)
- PLSCR1 (phospholipid scramblase 1)
- ABHD4 (abhydrolase domain containing 4, N-acyl phospholipase B)
- PLA2G3 (phospholipase A2 group III)
- PEMT (phosphatidylethanolamine N-methyltransferase)
- PLD3 (phospholipase D family member 3)
- PLSCR5 (phospholipid scramblase family member 5)
- PLD4 (phospholipase D family member 4)
- ATP11B (ATPase phospholipid transporting 11B (putative))
- ATP9A (ATPase phospholipid transporting 9A)
- ATP8B3 (ATPase phospholipid transporting 8B3)
- ATP8B1 (ATPase phospholipid transporting 8B1)
- ATP11A (ATPase phospholipid transporting 11A)
- PLSCR4 (phospholipid scramblase 4)
- PLA2G4A (phospholipase A2 group IVA)
- PLA2G4B (phospholipase A2 group IVB)
- PLA2G12B (phospholipase A2 group XIIB)
- ATP10A (ATPase phospholipid transporting 10A (putative))
- NAPEPLD (N-acyl phosphatidylethanolamine phospholipase D)
- PLSCR3 (phospholipid scramblase 3)
- PLA2G10 (phospholipase A2 group X)
- PLSCR2 (phospholipid scramblase 2)
- ATP8A2 (ATPase phospholipid transporting 8A2)
- PLD2 (phospholipase D2)
- PLA2G1B (phospholipase A2 group IB)
- PLTP (phospholipid transfer protein)
- PLA2G2D (phospholipase A2 group IID)
